Transcription factor: ZNF197 (zinc finger protein 197)
Species: Homo sapiens
Database: ChEA3 tissue library, osteoblast
Content: genes co-expressed with the factor in samples of this tissue

Co-expressed genes (300):
DCAF10, CAPN7, VPS54, ZNF181, SPAST, ATF2, NAA30, TRIM13, ZNF33A, ARID4B, SENP6, ZMYM5, DNAJB14, ZFYVE16, TMEM106B, ZNF529, SEPSECS, RCOR3, DCUN1D1, PPM1A, ZNF84, BMPR1A, ZNF570, FBXO3, ZNF12,
SCAF11, ZNF638, HYCC2, APPBP2, TBCEL, SIKE1, RPS6KB1, KRABD5, TRIM4, CSPP1, DPY19L4, ZBTB11, UBXN7, FAM135A, UBR2, ZNF615, ZBTB10, TRAPPC11, MYNN, ZNF354C, PEX1, JMY, ZNF420, RB1CC1, MAP2K4,
METTL14, ZNF189, UBN2, CGGBP1, MIER1, IFT80, GAB1, ZNF655, FRS2, RAB33B, MBTD1, ZNF800, ZNF227, LATS1, DOP1A, ZNF623, GOLM2, PRKCI, ZKSCAN1, ZNF776, ATP11B, MPDZ, BNIP2, OR2C3, RALGAPA1,
ZNF225, MON2, AP5M1, PHF20L1, BCLAF3, ZNF566, NF1, ZNF549, SNX13, ITSN2, ZNF260, ELK4, DCAF17, VPS13B, TRAPPC8, BPTF, REEP3, ZKSCAN8, OXR1, ARIH1, SERAC1, LPGAT1, ETNK1, MARCHF7, ZNF37A,
HECTD2, DPP8, MKLN1, ZNF436, USP45, UBTD2, ATAD2B, MED13, SPRED1, EPC1, ETAA1, ZBTB1, ZNF287, RP11-632K20.7, PGAP1, TASOR, ZNF548, ARHGEF12, RHOT1, TTBK2, NHLRC2, OTULIN, CUL3, FEM1B, DAAM1,
ZNF81, ZNF624, ATRX, ULK2, SMAD4, PPP4R3B, COG3, ZNF329, PDZD8, RNF103, GPBP1, ZNF606, ZFP14, ZRANB1, ZNF559, HCFC2, MIA3, ARID4A, XRN1, RBM39, LCA5, ZNF45, CARF, EPS15, POLI,
ZNF322, PMS1, BRAF, MORC3, CDC37L1, ZYG11B, PTPN4, ARHGAP5, THUMPD1, ANKRD13C, SHPRH, GPBP1L1, PPP4R2, ZNF112, BRD10, GPATCH2L, CSNK1G3, CASD1, RNF217, SOS2, PLEKHA8, LPP, B3GALNT2, RNF19A, STAM2,
GSTA4, TNKS2, ZNF28, ZNF91, USP34, TUT4, FBN1, VPS50, NCKAP1, KMT5B, SLC38A2, SETX, ARL14EP, ZNF708, BIVM, DDR2, SNX14, RAB3GAP1, ZNF614, FAM8A1, HELZ, ZMAT3, SLC30A4, ARMC8, ZNF354A,
SGMS1, TAOK1, PEAK1, ZNF780A, CATSPERE, SMG1, TBC1D12, SERINC1, HECTD1, ZNF234, MTX3, N4BP2L2, ZMYM2, ZNF585A, RP11-295P9.13, ICE2, PAXBP1, RBM26, TMEM168, FBXO11, GABPA, WDR11, CMTR2, PRKAR1A, SH3YL1,
ZNF461, ZNF418, ZFP90, RANBP2, MAN1A2, CLHC1, SENP7, MYO1E, SOS1, MTERF1, SIAH1, BTBD1, ZNF154, SCYL3, AGGF1, GK5, WASHC4, VPS36, AGL, PLG, ZNF780B, GXYLT2, ANKRD50, PPP1R2, FBXL3,
ABHD13, TMEM184C, KRIT1, ODR4, ZNF235, RAB30, ZNF224, ZZZ3, DBT, PCMTD1, CD180, ZMYM6, GNAQ, BEND6, ZNF280D, SNRK, ARB2A, RALGAPB, ZSCAN23, ZNF721, KCTD3, VGLL3, ATOSA, KIAA0232, TANK,
ZC3H11A, DMXL1, PIKFYVE, TRAM1, EBLN2, ELF2, LMBR1, ZC3H14, ATMIN, RABGAP1, ZNF621, ZNF846, CLCC1, FAT4, TOR1AIP1, GGNBP2, NAPEPLD, RBM12B, S100PBP, RANBP17, SLC66A3, INPP4A, FBXO30, UBXN4, PLEKHM3
